Organism: Mus musculus
Source: ChIP-Atlas target genes
Method: ChIP-seq peaks within 1 kb of the transcription start site, averaged over public experiments; at most 1,000 genes are listed

Genes ranked by mean peak score (1000):
Erlec1, Asb3, Kcnip4, Gbp7, Txnip, Tfap4, Alkbh5, Btbd17, Plcl1, Tmprss11a, Rps21, Hbp1, Ppp2r1b, Etv5, Osbpl9, Mtmr14, Or10j27, Hexim2, Bhlhe22, Lpin1, Tmc5, Sema3f, Tmbim6, Nap1l5, Slc40a1,
Mlip, Syf2, Klhl24, Gtpbp1, Fam53c, H2-M3, Arap1, Rplp0, Ccdc28a, Eaf2, Runx1t1, Sertad4, Ttc33, Fam53b, Nt5c3, Ctsd, Il4ra, Mstn, Acot10, Sh3glb1, Vps51, Spty2d1, Rbms3, Bcar3, Rpl27,
Nacc2, H2az2, Grk6, Lmo3, Lsm14b, Gpn3, Fam216a, Or2h1, Hsd11b1, Zfp212, Xpo7, Osbpl2, Slc35e4, Kcnn2, Tmsb15l, Tmsb15b1, Ndufs2, Prl7a2, Ccni, 2010109A12Rik, Gm11541, Bnip3l, Rnmt, Mims1, Hibadh,
Ankmy1, Tbc1d15, Zbtb5, Ablim1, Prcc, Asmt, Mff, Dhx8, Pierce2, Ccpg1, Mymk, Zfp772, Trim55, Evl, Ing3, Klhdc8a, Mcm7, Ap4m1, Tcp11, Calcoco1, Itgb6, Nek2, Orm1, Vps26b, Ncapd3,
Cstf2t, Dusp10, 1700056E22Rik, Btbd8, Tcf4, AW551984, Tfdp2, Slc25a36, Kdm5c, Ggps1, Arid4b, Btg1, Sspn, Arhgap5, Wdr5b, Ubald2, LOC100861969, Tmsb15b2, Tcp11l2, Ly6g6e, Il11ra1, Papss1, Ece2, Acoxl, Cic,
Lrrc36, Tpp2, Map3k7cl, Zfp280b, Ccng2, Or4f4b, Txndc2, Casp4, Snx25, Jund, Myo1h, Dhx16, Atg14, Mrpl39, C1qa, Apbb2, Ubald1, Ythdc1, Dhx35, Acer2, Lhfpl3, Zer1, Atosa, Cd36, Tm4sf1,
Tmem232, Map9, Zfp113, Grip1, Fn3k, Anks1b, Cited2, Rab18, Wdr48, Frat1, Junb, Dixdc1, Smim30, Ramac, Ypel2, Otud1, Cd82, Ypel3, Tbc1d17, Akt1s1, Chil5, Arrb2, Adipor2, Tbcel, Nfia,
Ptpa, Crat, Chil4, Rmnd5a, Ankrd10, Prrt4, Dusp6, Atp6v0e, Atxn7l1, Prr18, Ube2b, Slc9b1, Zfp748, Polr3b, Wdtc1, Septin7, Arhgap15, Crebl2, Plekha3, Cyth1, Phlpp1, Poglut3, Kdm6a, Nrde2, Krtap14,
Pik3ca, Bcas3, Frg1, Nhsl3, Txnl4b, Dhx38, Rad21, Pknox2, Klf6, Dhx40, Iscu, Mars1, Derl3, Zfp874b, Maz, Thy1, Bbx, Adi1, Rap1gap, Or2w3b, Gbp11, Bbc3, Zranb3, R3hdm1, Ankdd1a,
Rbm39, Ints1, Rps5, Yipf4, Gucy1b2, Usp22, Trib1, Sowahc, Cdc5l, Hjurp, A730008H23Rik, Tmem94, Rnf38, Asah2, Pdcd4, Edrf1, Sde2, Tmem127, Ciao1, Frat2, Serinc1, Dtna, Mpv17, Nub1, Cox20,
Zbtb10, Atf6, Or6z6, Rbfox3, Cenpf, D16Ertd472e, Hexim1, Cpne4, Ghitm, Ubxn1, Slc35h1, Clasp2, Pot1a, Harbi1, Atg13, Vmn1r17, Rangap1, Rps6ka5, Cbr4, Rnf20, Creb5, Cfap20, Bsdc1, Pik3c3, Cnrip1,
Abhd12, Gpsm1, Prr13, Ctsg, Fmo1, Klf9, Dnajc5b, Ncald, Uba6, Tspyl1, Tmem59, Tceanc2, Crtc3, H3c6, Nme7, Blzf1, Zfp781b, Wdr81, Gm3055, Ptp4a3, Ccdc192, Erln, Virma, Snx29, CK137956,
Mcm6, Ifitm10, Alg14, Tbp, Tfb2m, Cnst, 9330159F19Rik, Tom1l2, Drc3, Slc35b1, Ncdn, AU040320, Pou2f1, Plpp3, Klhdc2, Dynlt1f, Dynlt1c, Brd3, Foxp2, Cimap3, Ppia, Ilf3, Gcnt2, Dynlrb2, Psmd8,
Leprotl1, Rab5b, Las1l, Dusp23, Lztfl1, Zfp811, Pacsin1, Hlcs, Wdr59, Fzd7, Sart1, Pacsin2, Cntnap4, Tmem97, Cyct, Ppfia4, Rnf114, Palmd, Camta1, Bod1l, Nr4a2, Kiz, Polr2j, Ankrd13c, Dnajc24,
Mgat4c, Tmtc4, Fdxacb1, Dnajc6, Cfap68, Kif22, Insig1, Chrna9, Sass6, Alkbh8, Ubn1, Glyr1, Dnajb9, Or11g1, Ints10, Ubn2, Smad6, Tbc1d22a, Dgkz, Ca11, Neil1, Akap19, Yipf7, Plekhm3, Slc27a1,
Mrps25, Ruvbl2, Gys1, Ift88, Lingo2, Dctn3, Zbtb26, Rabgap1, Dmp1, Trim23, Trappc13, Shld3, Max, Kti12, Psip1, Csrp1, Zfp874a, Tmem101, Supt7l, Slc4a1ap, Abhd10, Gtf2f1, Mpp4, Npc1, Mical3,
Mtor, Engase, Slc12a6, Sema4c, Akr1b1, Mkrn1, Trim13, Pdk2, Spn, Slc16a14, Spag9, Zfp799, Nme1, Gm36298, Kcnk10, Slitrk5, Zfyve26, Rad51b, AW146154, Optc, Nfatc2, H4c14, Zfp959, Kat6b, Hinfp,
Zfp788, Sox9, Or2a20, Scgb2a2, Krtap2-21, Lrrc61, Krt84, Ankrd6, Zfyve1, Klf15, Ubp1, Sephs2, Prdm4, Nadk2, Chchd5, Btbd3, Usf1, Smarca2, Ints9, Hnmt, Hmbox1, Rgs13, Pja1, Fosb, Htra2,
Nexn, Ube2s, Snrpc, Dspp, Gas1, Pold4, Acvr1b, Arl6, Bahcc1, Pou3f3, Tpte, Lonp2, Accs, Abca1, Plxnb2, Dcaf11, Wbp1, Crbn, Zfp882, Nrxn1, Setx, Ubxn7, Ddx24, Tubb4b, Hmgb1,
Zcchc7, Wscd1, H2az1, Hdac5, Fnbp1l, D2hgdh, Arhgdib, Mmut, Cenpq, Map2k6, Fbxo10, Rpp14, Htd2, Nr1h2, Cnr1, 2610008E11Rik, Rnase10, Or13f5, Ccdc80, Krt85, Krt83, Il33, Card6, Ccndbp1, Sdcbp,
Edil3, Rbm48, Rab5a, Pex1, Cdsn, Ttr, Ddx17, Rtn2, Mturn, Tmem242, Snrnp200, Scg3, Oasl1, Ndst4, Gar1, Cst3, 1810024B03Rik, Krtap1-4, Cpne2, Nsmce4a, Orm2, Gas7, Dedd, D630045J12Rik, Ccdc117,
Clec3b, Tmem33, Mark2, R3hdm2, Syt17, Pcmtd2, Ccdc186, C030006K11Rik, Acvr2b, Nudt5, Cep120, Cdc123, Krtap13-20, Pi4k2a, Exosc5, Bckdha, Zfp622, Dpy19l2, Kcnip3, Zfp949, Rcan1, Atoh8, Zkscan5, Paip2b, Fam161b,
Coq6, Cbll1, Cilk1, Ndufaf1, Chil3, Rem2, Psd3, Bet1, Zfp282, Pgpep1l, Dnajc12, Ufsp2, Sycp2l, Hsd17b14, Gpr161, Cfap96, Ypel5, Upk3a, Pdrg1, Actb, Slc25a30, Sgip1, Poc5, Best3, Acly,
Ift46, Tmem220, Terf2, Myt1, Tnrc18, Fadd, Cltc, Peli1, Oasl2, Mmachc, Fhit, Ccdc163, Usp25, Mrps31, Fra10ac1, Ankrd11, Zfp433, Slc49a4, Serinc3, Scrn3, Gm32687, Cirsr, Gabarapl1, Snrpb, Slc33a1,
Fbxo8, Cep44, Asxl1, Agbl5, Krtap28-13, Timm21, Swsap1, Fbxo15, Dhx33, Uri1, Ambra1, Actr6, Wasf2, Rad18, Coq8a, Tsc1, Mynn, Kctd20, Jtb, Ireb2, Zcchc8, Wdr62, Pef1, Gpr180, Siral2,
Dnajc28, Otog, Adar, Zfp101, Lims1, Cdk5rap2, Grp, Zswim4, Zfp128, Zbtb40, Vps13b, Tfpt, Prpf31, Zfp82, Trp63, Dlgap1, Tst, Mpst, Utp25, Lars2, Slc39a3, Celsr3, Bpi, Vmn1r199, Tbl3,
Rlf, Slc10a6, Akap6, Tex14, Lrrtm2, Cp, Hltf, C87436, Lin37, Fyco1, Zfp119a, Yars1, S100pbp, Nhlh2, Vkorc1, Nwd1, Sipa1l1, Mast1, Oog4, Lrrn3, Klf7, Camk1, Brpf1, Mzt2, Lsm6,
Nars2, Insr, Dynlt1a, Arpp21, Zfp41, Spon2, Sharpin, Maf1, Hivep3, Rcc1, Atg101, Zfp524, Ube4a, Fiz1, Epha3, Cnpy2, Tnrc6b, Plcxd3, Myf5, Tomt, Tnpo3, Shpk, Lamtor1, Ctns, Usp2,
Tnik, Gnpda2, Ear4, Ear14, Crygf, Cib3, Arhgef1, Wdsub1, Pdk4, Yipf2, Timm29, Ubash3b, Tbc1d32, Ogt, Mcph1, Wbp2, Sulf2, Clcn3, Slc9a9, Ints6l, Castor2, Alms1, Mndal, Zfp111, Prpf38a,
Orc1, Nudcd3, Nfix, Fbxl20, Zfp13, Pon3, Parn, Fmc1, Rusf1, Riok1, Cage1, Ifi203, Cdkn2d, Trp53inp1, Klhdc10, Emx2, Ccdc107, Zbtb49, Ric8a, Mylk3, Lyar, Bet1l, Slc6a15, Prkdc, Nbr1,
Mcm4, Brca1, Rpl31, Nckap5, Xpnpep3, St13, Shld1, Hspa5, Hapstr1, Zfp385b, Or52x1, Kansl1, Eola1, Ddx49, Cope, Commd1, Ap3s2, Vps36, Sox5, Slu7, Pex39, Med18, Ammecr1l, Mfsd8, Map2,
Fam204a, Uhrf2, Scd2, Scaf8, Plpp7, Ltn1, Exoc4, Ctdsp1, Adat1, Rbm6, Chmp1b, Arhgef12, Mtmr9, Slc25a18, Ctxn2, 3425401B19Rik, Ubb, Tuba3a, Rc3h1, Nol8, Cenpp, Flywch1, Zfp955b, Zfp180, Prkar2b,
Echdc3, Slc1a3, Ccdc66, Adamts10, Zfp607b, Dus2, Ddx28, Cnnm3, Alyref2, Zfand4, Pf4, Glrx, Atp6v1b1, 4833420G17Rik, Uqcc6, Zfyve9, Pcmtd1, Kbtbd3, Sack1f, Chmp5, Bag1, Aasdhppt, Sparc, Rpl29, Or6c69,
Ndufs4, Ncapg2, Muc15, Hsd3b5, Pnma8c, Cdc45, Slc38a7, Xpa, Slc15a4, Prkacb, Ints12, Gstcd, Zfp12, Med17, Dusp4, D7Ertd443e, Gpatch8, Exoc1, Ngef, Neu2, Gprc6a, Fam161a, Camk1d, Tmem106b, Mroh5,
Snw1, Pank1, Mtf2, Zfp61, Unc13a, Rpf1, Npl, Lpar5, Ciao3, Ak1, Zfp668, Zfp646, Nmb, Mrnip, G3bp2, Dtd1, Vamp8, Usp44, Tmx4, Tle4, Supv3l1, Iftap, Hif1an, Gss, Atp6v1e2,
Ankzf1, Zfp386, Pih1d2, Nkapd1, Cbfa2t3, Marchf2, Fam151b, Dars2, Zbtb18, Vwa3b, Arhgap11a, Thg1l, Cbr3, Sinhcaf, Rspry1, Rdm1, Psme3ip1, Armc1, Ccdc162, Ap1g1, Usp54, Pdia6, Npvf, Cdh10, Tubg1,
Sdk1, Retreg3, Saxo4, Paip2, Oip5, Nusap1, Nsfl1c, Mob1a, Mmp27, Flad1, BC024063, Ppp1r7, Pask, Kansl3, Setd4, Aoc1, Ccdc30, Eif2b2, Chordc1, Prpf6, Or10d3, Atf7ip, Arhgef19, Rae1, Ccnc,
Pip4p1, Tm9sf2, Tbc1d9, Med25, Slc38a10, Hacl1, Ehbp1, Btd, Them4, Sfxn2, Robo1, Ppil4, Pnpla3, Or8g20, Mpp7, H4c8, Arl3, Ap2m1, Rsf1, Aamdc, Mat2b, Lix1, Kdm2b, Gid4, Entpd1,
Cpap, Bcl6, H2bc6, Fam131a, Oxr1, Luc7l, H4f16, Tmem198b, Mrln, Dnajc14, Cyp1b1, Myo1e, Ctdsp2, Crem, Zswim8, Zfp444, Tomm7, Pafah2, Ifih1, Golph3l, Arrdc2, Zfp91, Ubl4b, Rora, Or52r1c,
Mrgprb3, Lpxn, Lnpep, Krtap10-10, Itprid2, Iqcf1, Get1, Gabarap, Dach1, Cttn, Asb2, Art3, Zfp1006, Rnf217, Zfp146, Gle1, Foxo3, Ado, Tbce, Spns1, Nacad, Mtdh, Arrdc4, Smg9, Zc3h13

Factor: Foxg1 (forkhead box G1)
